GO term: FAD transmembrane transport
Species: Gallus gallus
Database: Gene Ontology annotations
Description: The process in which flavin-adenine dinucleotide (FAD) is transported across a membrane. FAD forms the coenzyme of the prosthetic group of various flavoprotein oxidoreductase enzymes, in which it functions as an electron acceptor by being reversibly converted to its reduced form.
Identifier: GO:0035350
Synonyms: FAD membrane transport
Parent terms: is a FAD transport; is a nucleotide transmembrane transport
Child terms with annotated genes: mitochondrial FAD transmembrane transport (1)
Aspect: biological process
Evidence codes: IEA electronic annotation

Genes annotated directly (1):
- SLC25A17 (solute carrier family 25 member 17): involved in, IEA

Further genes annotated to more specific terms (1):
- SLC25A32 (solute carrier family 25 member 32)
